microRNA set: endosome to plasma membrane protein transport (GO:0099638)
Species: Homo sapiens
Database: miEAA, GO Annotations indirect mature

microRNAs (102):
- hsa-miR-6846-5p
- hsa-miR-1226-5p
- hsa-miR-4728-5p
- hsa-miR-6878-5p
- hsa-miR-4690-3p
- hsa-miR-26b-5p
- hsa-miR-5685
- hsa-miR-4727-3p
- hsa-miR-149-3p
- hsa-miR-6130
- hsa-miR-486-3p
- hsa-miR-4510
- hsa-miR-561-5p
- hsa-miR-6867-5p
- hsa-miR-6127
- hsa-miR-6733-5p
- hsa-miR-15a-5p
- hsa-miR-6731-5p
- hsa-miR-6793-5p
- hsa-miR-4769-3p
- hsa-miR-3147
- hsa-miR-6732-3p
- hsa-miR-6785-5p
- hsa-miR-1321
- hsa-miR-4436a
- hsa-miR-204-3p
- hsa-miR-6817-5p
- hsa-miR-6133
- hsa-miR-218-5p
- hsa-miR-4644
- hsa-miR-185-5p
- hsa-miR-3173-3p
- hsa-miR-8085
- hsa-miR-6848-3p
- hsa-miR-30c-2-3p
- hsa-miR-1249-5p
- hsa-miR-6788-5p
- hsa-miR-3614-3p
- hsa-miR-6882-3p
- hsa-miR-4433b-3p
- hsa-miR-5196-5p
- hsa-miR-3689b-3p
- hsa-miR-4292
- hsa-miR-504-3p
- hsa-miR-6129
- hsa-miR-4306
- hsa-miR-92a-1-5p
- hsa-miR-601
- hsa-miR-6791-5p
- hsa-miR-3689a-3p
- hsa-miR-4437
- hsa-miR-6780a-5p
- hsa-miR-6881-5p
- hsa-miR-455-3p
- hsa-miR-6883-5p
- hsa-miR-324-3p
- hsa-miR-2355-3p
- hsa-miR-6739-5p
- hsa-miR-504-5p
- hsa-miR-574-5p
- hsa-miR-6848-5p
- hsa-miR-3124-5p
- hsa-miR-4779
- hsa-miR-6783-5p
- hsa-miR-5590-5p
- hsa-miR-4697-5p
- hsa-miR-1273h-5p
- hsa-miR-676-3p
- hsa-miR-370-3p
- hsa-miR-6893-3p
- hsa-miR-4488
- hsa-miR-6748-5p
- hsa-miR-128-3p
- hsa-miR-5681a
- hsa-miR-887-5p
- hsa-miR-30b-3p
- hsa-miR-6830-5p
- hsa-miR-6835-5p
- hsa-miR-6843-3p
- hsa-miR-299-3p
- hsa-miR-4739
- hsa-miR-196b-3p
- hsa-miR-1237-5p
- hsa-miR-3689c
- hsa-miR-6797-5p
- hsa-miR-6165
- hsa-miR-30c-1-3p
- hsa-miR-6759-5p
- hsa-miR-3153
- hsa-miR-6891-5p
- hsa-miR-4425
- hsa-miR-4747-5p
- hsa-miR-6847-3p
- hsa-miR-8065
- hsa-miR-4646-5p
- hsa-miR-4756-5p
- hsa-miR-5000-3p
- hsa-miR-6779-5p
- hsa-miR-5580-5p
- hsa-miR-320e
- hsa-miR-335-5p
- hsa-miR-1286
